Organism: Homo sapiens
Source: DSigDB
Evidence: text mining of abstracts

Genes named with it (4):
- ALB (albumin): PMID 22526831, 22492013, 22664010, 23903505, 23375297
- ACKR5 (atypical chemokine receptor 5): PMID 24140549, 22687405, 24655969, 22085688, 24134561, 21958311
- SLC28A1 (solute carrier family 28 member 1): PMID 19912163, 22813716, 22813716, 22813716, 21553652, 21727755
- NUP214 (nucleoporin 214): PMID 21839272, 24655969, 24655971, 22310599, 22085688

Compound: mizoribine
